microRNA set: negative regulation of protein glutathionylation (GO:0010734)
Species: Homo sapiens
Database: miEAA, GO Annotations indirect mature

microRNAs (51):
hsa-miR-6805-5p, hsa-miR-6798-5p, hsa-miR-4725-3p, hsa-miR-335-5p, hsa-miR-3179, hsa-miR-6837-5p, hsa-miR-3678-3p, hsa-miR-6816-5p, hsa-miR-4283, hsa-miR-6880-5p, hsa-miR-4747-5p, hsa-miR-4685-5p, hsa-miR-3180-3p, hsa-miR-6786-5p, hsa-miR-6853-5p, hsa-miR-4271, hsa-miR-4648, hsa-miR-8089, hsa-miR-8072, hsa-miR-658, hsa-miR-3202, hsa-miR-7113-5p, hsa-miR-3196, hsa-miR-571, hsa-miR-25-5p,
hsa-miR-654-5p, hsa-miR-92a-2-5p, hsa-miR-504-3p, hsa-miR-4298, hsa-miR-4488, hsa-miR-6780b-5p, hsa-miR-6848-5p, hsa-miR-541-3p, hsa-miR-5196-5p, hsa-miR-4467, hsa-miR-6769a-5p, hsa-miR-3180, hsa-miR-4697-5p, hsa-miR-206, hsa-miR-6846-5p, hsa-miR-3178, hsa-miR-1302, hsa-miR-2467-3p, hsa-miR-2110, hsa-miR-1237-5p, hsa-miR-1-3p, hsa-miR-3960, hsa-miR-3665, hsa-miR-6769b-5p, hsa-miR-92b-3p,
hsa-miR-26b-5p
